Organism: Homo sapiens
Source: Enrichr library DisGeNET
Set type: genes associated with a disease
Resource: https://www.disgenet.org

Genes (32):
ALB, CCR7, CRISP2, CXCR5, CYP1A1, EPC1, FAM20C, GSTK1, HBB, IL10, IL17C, IL2, IL21, IL22, IL4, IL5, IL9, IRF4, KLRC4-KLRK1, KLRK1, MIR19B1, MT-ND1, PRSS55, RAD9A, RN7SL263P,
SLCO6A1, SPZ1, TF, TGFB1, THBS1, TNFRSF8, TNFSF8

Set: Echinococcosis
